Gene set: blood cancer cell
Species: Homo sapiens
Database: Harmonizome dataset TISSUES Text-mining Tissue Protein Expression Evidence Scores
Description: The major forms of blood cancer are lymphoma, leukemia and multiple myeloma. They affect the way a body makes blood and provides immunity from other diseases. (BRENDA Tissue and Enzyme Source Ontology, BTO_0000580)
Set type: tissue
Association: protein-tissue associations from automated text-mining of biomedical literature
Measurement: association by text-mining

Genes (1645):
CASP3, TNF, ANXA5, IL2, BAX, TP53, JUN, CASP8, CD34, CSF2, BCL2L1, PARP1, CNTN5, CD4, AKT1, IL1B, ITGAM, IFNA1, NFKBIA, CD19, CASP9, ICAM1, ABL1, PTGS2, BCR,
CD5, IL6, CD38, CD33, TFRC, ABCB1, TNFSF10, HBG2, TLR4, FLT3, MYC, BCL2, DHFR, TOP1, FASLG, SRC, IL3, XIAP, RARA, TYMS, CD40, NOS2, DCK, MAPK8, HDAC9,
NCAM1, VCAM1, CDKN1A, LYN, SYK, JAK2, STAT3, STAT1, FN1, MMP9, FCGR1A, CCND1, TF, EVPL, LCK, CD7, CARD17P, BIRC5, FOS, DECR1, CDK2, TLR2, FADD, IL4, CD22,
TGFB1, MAPRE1, MTOR, CRKL, MYB, SELE, ITGA4, BCL2L11, CAT, REL, IL1A, HSPA4, HRAS, FUT4, CD40LG, CXCL8, MPO, CCL2, NFE2, ITGAL, NPM1, CD86, IL2RA, H3-7, FPGS,
H3-3B, H3-3A, SCARB1, CD80, HSP90AA1, CDK4, ACP3, CDA, HLA-B, NFATC1, PTPN11, CD44, PRF1, CSF1R, CXCL12, HMOX1, NFAT5, THY1, SOD2, PML, IGH, CD59, ALOX5, ALK, MAPK14,
ASRGL1, PLA2G1B, ATM, SPTB, ABCA1, MYD88, SCARB2, DIABLO, CD36, MAPRE2, HLA-A, RELA, AIFM1, ALB, ODC1, DNTT, FER, TNFRSF1A, EPOR, IRF1, CLIP1, CDK1, PLCG1, CBL, MAPK3,
CCL3, CCNB1, CDKN1B, BTK, CCND3, GZMB, CREB1, WT1, B3GAT1, EGR1, CTSK, HCK, CDKN2A, CD58, IL10, PTPA, PTPRD, THPO, HMGB1, F3, MDM2, PTPN12, NR3C1, PTPN3, CEBPE,
ERVW-1, IGHV3-30, NOTCH1, C5AR1, MX2, BIRC3, CCR5, CDK6, CD79A, KAT5, CALM1, H2AX, ITGA2B, CALM3, CALM2, GRB2, ITGA5, VDR, BCL6, B2M, FYN, RUNX1, PPARG, FTL, CASP2,
VAV1, DNAH8, PRKDC, IGHV5-51, FTH1, TRAF6, RAC1, ABCC3, TAT, HBZ, PLAU, PLG, GSTA4, CADM1, RAC3, CSF3R, SELPLG, GSTA1, GSTA2, KLRK1, TLR9, CD69, GSTA3, MPL, JAK1,
ELANE, LYZ, TXN, RB1, ADA, ZHX2, BIRC2, DNMT1, ITGB3, HDAC1, FCER2, GATA2, DNMT3B, MMP2, TAL1, SELP, CHEK1, FGR, SELL, CD9, PLA2G4A, PTEN, RARS1, LAMP1, EPO,
CD247, SPN, TOP3A, ABCG2, JUND, APAF1, CCND2, ACTG1, TNFSF11, ETS1, IFNB1, CD79B, CD55, IL5, KRAS, LPO, CD37, TRAC, ACTB, F2, TERT, ATR, LY96, INS, ASNS,
RPS6KB1, ABCC1, PCNA, H4C13, H4C16, CXCR4, IRAK1, H4C3, H4C2, H4C1, H4C6, H4C5, H4C4, H4C12, H4C11, H4C9, H4C8, APOE, H4C15, H4C14, PNP, MMP10, SPI1, TOP2B, VEGFA,
TNFSF13B, GNA15, SEBOX, CTSG, CASP6, NFKBIB, GNA11, PDLIM7, FCGR2A, FPR1, HLA-C, HPRT1, HBE1, RELB, TCL1A, TK1, NUCLEOLIN, RAC2, LGALS7, IFNA2, TIMP1, FES, GAPDH, ABCG1, CR1,
TLR3, IFNG, GPX1, CASP7, BECN1, KLF1, TMEM132D, GLB1, CTSB, STAT6, ADCY2, NRAS, RNASEH2A, GADD45A, SLC29A1, H2AC20, H2AC18, H2AC19, PRTN3, EIF4EBP1, ZBTB16, ALPP, ALPG, ALPL, CR2,
CD83, LTA, IMPDH1, MEIS1, SP1, GPX4, CCR2, LTF, TSPO, DACH1, TIA1, PRL, CXCL10, CD52, ANXA1, CDC25C, GPX5, JAK3, CD81, TCF3, CHL1, LDB3, RBL2, EGFR, HOXD9,
ITGA2, ITGB2, YY1, CTRL, DCTN1, SMPD2, HOXA9, ICAM3, CSF2RA, CDC42, MAF, STAT5A, ESR1, FPR2, FOLR2, LGALS4, IGF1, CD14, HSPD1, TNFSF9, CSN1S1, BSG, LGALS1, LCP2, TNFRSF1B,
HBB, INPP5D, TLR6, PAX5, HSF1, UGCG, HMBS, FLT1, CALR, LGALS3, CD276, NPRL3, TLR1, GNG8, CXCL9, CD2, CD63, CCL4, CD68, STAT2, TLR7, XRCC6, IRF2, PRAME, GUSB,
CSF1, TYK2, CIITA, MOB2, PF4, IL18, DCTD, CCR1, MTAP, SOCS3, CCL13, HLA-G, EIF2AK3, MGAM, MLLT1, AURKB, NT5E, PTPRC, STMN1, IMPDH2, CCR7, IL7, HLA-E, CASP10, ARHGEF1,
PTGS1, MMP1, FCER1A, FECH, TREX2, PXN, KITLG, HBA1, IKBKB, AHCY, HIF1A, P2RX7, LPA, PRDX5, ETS2, CDC25A, HBA2, MVP, IL1RN, CD74, DDIT3, CDK9, PLD2, PI3, CD47,
CD209, ADK, TNFRSF10B, SDC1, CFLAR, MNDA, AICDA, DCSTAMP, GATA1, HDAC6, RUNX1T1, CENPV, TRAF3, IRF3, GART, DGUOK, ACOT1, CD24, ULBP1, NOMO1, H2BC7, H2BC4, S100A9, CCL5, NOB1,
TUBA1A, ANXA2, INSR, CES1, SATB1, RNASE1, DAXX, PLA2G2A, CD46, RIPK1, PPIA, TNFRSF11B, NLRP3, EIF2S1, ETV6, CD53, GYPE, ADAM17, SIRT1, FUT7, MAPKAPK2, FOLR1, HSPA8, MAPK1, TNFSF8,
RBPJ, MRC1, PCLAF, NFE2L2, GSTP1, DNMT3A, H2BC26, H2BC18, H2BC9, H2BC5, SKP2, P2RY2, SRGN, H2BC1, KLRC1, PDCD5, IFNAR2, KLRD1, MCRIP2, JUNB, EZH2, CTSS, ATG5, BCL3, APOA1,
ANPEP, NUP214, IL9, FGF2, IL15, PDE4A, EIF4E, ALAS2, IVL, PPARA, TNFRSF8, PIM2, ULBP2, SLC11A1, KMT2A, SRSF1, PPP2CA, MCL1, PLEK, CDKN2B, HDAC2, IDO1, MIR146A, CTSD, PTPN6,
FCGR2B, ERBB2, STAT5B, HTRA2, MIR17, PBX1, PPP1CA, HAMP, IGF1R, MOB1A, MBTPS1, PDGFB, C19orf48P, LAT, ATIC, RAP1A, CD8B, MECOM, HLA-DRB1, GSR, MAPK9, RHAG, CXCR2, COLQ, AKR1B1,
KLF10, PPP1CC, LPL, ANK1, FGFR1, GAB2, CDH1, TYMP, OAT, PLA2G10, PLAUR, LDLR, GADD45B, DOT1L, SMPD1, PLCG2, GC, OLR1, CREBBP, MAP3K20, ZSCAN1, SERPINB2, ENDOG, DHDH, GATA3,
POU2F1, STIM1, MZF1, CALCR, SPTA1, GZMA, CCL17, MAP2K1, CEBPB, FGFR1OP2, CDK7, F2R, MAP2K4, WEE1, S100A8, FBXW7, PTS, ARHGDIB, DLL1, ROR1, CXCR1, HDAC8, LEF1, MEFV, CSF3,
RAP2B, CCL15, RCC1, EEF1A1, NCR1, RNASEL, DNM2, ARF3, ENGASE, STK38, MICA, RHD, ENO1, DOK2, LYL1, MNX1, LOX, C1QBP, CCL22, LMNB1, IL2RG, TOM1, APOBEC3G, ARF1, LTC4S,
SPHK1, SPG7, PPP2CB, VIL1, PLK1, CLLU1, PRIM1, GNLY, CD70, MAP4, SAR1A, BRD4, MX1, CILK1, XPO1, CD27, NPTN, NOS3, THBD, TIMP2, CAST, BCL2A1, RAPGEF1, HSP90AB1, NQO1,
CANX, BAD, LAMP2, ARHGDIA, LMO2, TRAF1, RPSA, CD3G, PTGDS, IL6R, IFNGR1, CHMP5, APOB, CRK, PPAT, CD226, PON2, PRKN, APC, EDRF1, PPP3CA, ABCB4, HDAC3, IRF4, HSPA9,
PPEF1, CEACAM8, RBL1, NUP98, CTLA4, CXCR5, PPP6C, PITPNA, CD48, TRADD, ZNF266, FEN1, PSMC6, RAB1B, PPP1CB, CD82, TGFB2, GSN, BACH2, GFI1B, MGAT5, PPP5C, STYK1, PPP3CC, PADI4,
HDAC11, MMP11, SOCS1, FOSL1, MIR21, SRI, GTF2B, SLC29A2, MRPL50, KLF4, PPP3CB, IL13, TYRO3, ITGB1, LSP1, HNRNPL, NANOG, CFI, APRT, ASB2, PLA2G6, MAP2K3, RASGRP1, CAV1, PREB,
AXL, BLNK, MIF, CTSA, CEP97, CHKA, CYTH1, IL4I1, CASP4, IGKV3-20, CDC25B, KEAP1, SLC2A1, P4HB, VWF, CSNK2A1, NFKB2, GPR176, CYBB, H2AC8, H2AC4, AK6, MCOLN1, CISH, NGF,
CD177, MSN, ICAM2, STAP2, AMD1, XBP1, ORAI1, PSMB5, PTHLH, LRPAP1, CD6, SLC22A1, AIM2, BANF1, GFI1, JAG1, SPP1, PHB1, LAT2, MAFB, NUMA1, IFNA17, IGHV4-39, GYPA, CCNA1,
LMNB2, CD3D, KDM1A, EPX, TCN2, H1-0, VIM, PROM1, PLAT, PAX2, HNRNPDL, TMEM11, CLASP2, MS4A1, DPP4, PTK2B, RHCE, ITGAX, CTCF, CRP, IFNA21, RET, MAP4K5, ITPR1, IL32,
SERPINB1, CD72, SGMS1, MAPT, MUC1, CNR1, CYCS, PMAIP1, POLI, PTAFR, TREM1, CSK, POLDIP3, MAP2, MYBL2, FOXP3, TNS1, CCNT1, DTYMK, GABARAP, EZR, GGH, SUV39H1, TEP1, CACNA2D4,
E2F4, CFH, IRF8, BCL11B, TERF1, PPP4C, GLO1, KIR2DL1, SUZ12, GSK3B, NME3, NME2, ELAVL1, VCL, LYAR, ATF3, NME4, ULBP3, CA2, IFI16, CCR3, IRAK2, PDCD4, ATP9B, MERTK,
PTPN1, ATL2, SERPINA4, IGHV4-34, OR10A4, IGKV1-39, C3AR1, FKBP1A, MGMT, NOTCH4, MET, HSP90B1, RGS1, HDC, DHODH, CXCL13, RASA1, AHR, LIG1, BGLAP, HADHA, TENT4A, CCL3L1, TYR, IRAK4,
BBC3, CD28, DAPK2, LIG4, MMP3, DEK, BMF, CXCR3, UHRF1, BLK, C1R, ATG7, FCER1G, MLLT3, LTB4R, DNASE1, HECA, HNRNPC, SERPINE1, SIGLEC10, NUP88, KCNH2, PIGA, YBX1, TRIM24,
E2F1, BID, IL5RA, SIRT2, KDR, HPX, ID1, SIGLEC14, TESC, CDKN2D, H2AC14, H2AC7, ESAM, H2AC12, EIF3A, H2AJ, VEGFC, HSF2, TG, IL11, MACROH2A2, H2AC17, KAT2B, H2AB1, MLXIPL,
H2AZ2, H2AB2, TBX21, BUB1B, H2AC11, LMO1, CEBPD, TNFRSF6B, ISG15, TLR5, NFKB1, IRF9, CRLF3, EP300, TBXAS1, ERCC1, WAS, RAG2, SST, SLC19A1, HMGCR, BNIP3, SMAD4, CX3CR1, ISG20,
MBP, PKN1, GLIS2, ATF6, NOD2, DNA2, TGM2, HOXB6, HRH2, EEA1, IFNAR1, PAK1, RNASE2, AFF1, NLRP4, BMI1, PSMA7, BLZF1, MKI67, SARS1, P2RY6, ITGA6, MAP4K1, CLEC4M, AZU1,
CTSL, HMGB2, PIK3CD, GP1BA, TNFRSF10A, CXCL6, MACROH2A1, CCL19, AKT2, PIK3CA, RPS6, PRM3, PTGER4, KIF18B, M6PR, HOXB7, CD1D, PHYH, AGER, ATP2A3, FBXO17, MADCAM1, ITGB7, G6PD, ABCC4,
IRF7, ATF2, MXI1, HOXA10, MOGS, RAD51, MYBL1, EEF1A1P6, SIRPA, SOCS2, PTPRO, TRAF5, PBK, MAP3K5, CCL8, PTH, NCOR1, POMC, PAK2, CAMP, IL4R, VIP, ARHGAP1, PTPN2, PBX2,
RPS6KA1, SLC40A1, TYROBP, CCN3, LGALS9, CXCL1, RAG1, CCL24, FGF1, WNT5A, FKBP4, CD96, HOXB8, DDIT4, FUT1, SDC2, RIGI, UCK2, PLSCR1, PIK3CB, IDH2, NOTCH2NLA, ELL, DAP, RXRA,
TIRAP, PDE4B, PRKD3, CD200, MNT, FPR3, PLK4, CEACAM1, TLK1, IFIT1, SQSTM1, NOTCH2, RNASE3, DAPK1, MRPS7, AGO2, RAB1A, CD1A, MYEOV, USF1, NCF2, ITK, FAU, TLR8, BAG1,
CD151, USF2, GP9, NR1H3, DFFB, NOTCH3, IFNA4, BCKDHA, PPP1R15A, ST6GAL1, AIRE, IRS1, SCGB1D1, CYP24A1, EIF4G1, LBR, MFGE8, AURKA, HBD, LEP, CCNE1, SLC39A2, SOX2, ITPR3, MSH2,
CYP1A1, CYP1B1, PAOX, EPB41, SLC4A1, TNFAIP3, MTSS1, PIK3C3, TGM1, HNF4A, SMAD2, SKAP1, PDXK, NGFR, IGHV3-9, NUDT3, DYRK1A, PPBP, TFCP2, CCL4L1, NEU3, AFP, NBPF10, CDC37, CX3CL1,
MMP8, ACE, OSM, NELFCD, CBFA2T3, MARK2, RASA3, HPR, HSPA5, REV3L, PNPLA2, CCL1, PLIN2, PITPNB, DOK1, ASCC2, IRF6, SMAD3, MCM6, MIR222, CCL20, MAML1, PTCH1, MMD, SP100,
THBS1, HPSE, DNAJB1, IGF2, SLAIN2, TPP2, FUT5, CD163, CNTN2, TP53INP1, CARS1, HEMGN, IQGAP1, CYBA, P2RY11, PPAN-P2RY11, SREK1, TGFBR2, FARP1, GCLC, ADSS2, FCMR, CD300LF, EIF1AD, SAMHD1,
IRAK3, MACROD1, MYH11, ROCK1, PPP2R5C, KLF2, ANXA8, SERPINA2, TRIB2, SERPINB6, ERN1, SIN3A, NLE1, CD93, NAMPT, C3, BST2, ENO2, ACKR1, TXNIP, CCNA2, CCL4L2, FAS, CTSC, GSS,
HNRNPA1, F8, NR0B2, NFATC2, DDX41, IL12B, SMUG1, PPIG, PIDD1, FCGR3A, E2F3, CAMK2B, RHO, ABCA3, LMAN1, HOXB4, CCL7, MSR1, DLEU1, COPS5, RGMA, TNFRSF11A, LITAF, GCLM, PTGDR,
GLS2, OSGEP, RPS6KA5, SOAT1, PDE4D, RFXANK, PTPN13, KLRB1, DUT, OCSTAMP, BCL2L12, TRAF4, IGHV3-21, STK4, H1-5, CKAP5, SH3GL1, KHDRBS1, IL1R1, MIR210, MAP3K7, MITF, PRLR, AHI1, COA8,
PRDX6, FMOD, CTPS2, TNFRSF14, MGAT4C, FMN1, CXCL2, MCM2, RRM1, AKR1C3, SMARCA2, IKZF1, HSPA1A, PIM1, ESR2, GAS6, ACHE, CCL21, DOCK5, RETREG1, CLEC12A, POU2AF1, HNRNPD, EBF1, CYLD,
MCM7, SLPI, TPCN1, HP, CDH2, DNAJA1, PON1, UNG, COPG1, HBQ1, PLD1, HBEGF, NOD1, JAG2, SRSF2, H1-2, MYCL, VENTX, NFKBIE, ZNF16, FUT3, RPTOR, PRDX1, ADRB2, EIF2AK2,
RAD50, CCNG2, DAB2, LIFR, UPP1, MARCKSL1, KIR2DL3, TFAP2A, PRP4K, C1GALT1C1, IFT122, LGALS7B, PPP1R14A, MME, MLLT10, KIT, CTSZ, MIR221, MACF1, HDAC4, DYNLRB1, CAPN2, RACK1, FURIN, MAX,
ZNF185, SLC28A2, SMARCA4, MIR223, KIR3DL1, LIF, HADHB, STX18, ARAF, STX1A, NSG2, IL18BP, ZAP70, CYP26A1, PTGES, CRYZ, COIL, ZNF43, PARG, PRMT1, AKAP8, PCSK9, FOSB, MICB, LY6E,
RIPK2, SRRM1, STN1, PRKAR2B, RDX, TXNRD1, PSMB10, KIR2DL2, IFNA10, TP53I3, CCR8, TBK1, BTG2, CALCOCO2, MLH1, PYCARD, RPS3A, FIP1L1, EIF2AK1, JDP2, APEH, HK1, TPT1, SAT1, BCL2L10,
HNRNPK, GLS, SEMG1, MMP13, DES, APP, PEF1, KLF3, CCR6, TGFA, RPS19, S100B, ZMYM2, TRPC1, MMUT, HMGA2, TRAF2, RPA2, RAB21, IMMT, FOXM1, APOH, PCDHGA12, BST1, BAK1,
ABCB6, CPA6, CDK5, POLD1, ALAS1, C1S, NDUFA5, INPPL1, CYB5A, DDX19B, KNG1, IER2, CSN2, ART4, FDPS, ATG12, DOCK2, RBSN, GSTM2, UCKL1, GJA1, NOX1, FUT6, FEM1A, CA1,
PGF, NF1, POR, HSPA1B, F7, PDGFRB, NPS, TRIM16, PDE6D, TAC1, FUT9, PTBP3, RNH1, SFRP5, MAFK, PGR, PLK3, GASK1B, MTUS2, PSIP1, BCL11A, TCF12, XPA, RAB27A, EFHD2,
ACO1, ROCK1P1, DPP9, MMP12, TPMT, NFYA, AKAP17A, CCL25, PCBP2, SHMT1, TFR2, GOT2, CTPS1, F10, IFIT2, MMP7, DHPS, PICALM, PTPN9, LBP, CLASP1, FGFR2, IL17A, EIF5A, SMO,
ADSL, BRCA1, IL21R, LDHA, PKM, LAIR1, DPT, MTDH, TICAM2, OGG1, CXCL5, GLIPR1, PROS1, MGAT3, ST8SIA6, TLX1, BCAM, ST8SIA2, FKBP5, PDCL, PLA2G7, ACP5, POU2F2, NFIC, SMS,
MAT2A, LIG3, GFAP, IL21, IGFBP3, GRAP2, ALOX12, PRAM1, MOB4, DIDO1, RBMS1, PDE7B, SLC11A2, STK16, AR, CMA1, NT5C2, RPL7, KDM3B, RAB8A, CPOX, SERPINB9, LTA4H, EDNRB, GPLD1,
MARK3, CCNE2, ATRAID, PNMA2, SMAD7, TMPO, HRG, MRO, HPGDS, NCF1C, CXCL16, PTGIR, GZMM, MMP14, CDR1, CFP, PHB2, SLC6A7, TSC22D3, HLCS, ERBB3, CKAP2, TIAM1, SH2B3, BAALC,
SLC25A39, ANTXR1, TLR10, HGF, HMMR, TSKU, DDR1, MARS1, TAPBP, SLC22A16, SRPRA, CEL, BMP2, ERF, CPB1, CP, BCL10, DPP8, WNT16, PRKD2, FYB1, IGHV1-2, HYLS1, KLHL25, NCR2,
CAMK2G, FOXO1, ABCB7, CD99, NPY, CXCL11, ERMAP, CYP27B1, CCDC12, SERPINH1, GUK1, PLA2G5, CIB1, MAP3K8, STING1, AMBP, XRCC4, ABL2, PRDM1, KSR1
